Disease: triple-negative breast cancer
Species: Saccharomyces cerevisiae S288C
Database: Alliance of Genome Resources disease annotations
Description: A breast cancer that is characterized by the absence of estrogen, progresterone and HER2 (EBBR2) receptors.
Identifier: DOID:0060081
Synonyms: HR-/HER2- breast cancer; HR-negative/HER2-negative breast cancer; human epidermal growth factor receptor 2 negative/hormone receptor negative breast cancer; TNBC; triple-negative breast cancer (TNBC / HR-/HER2-); triple-receptor negative breast cancer
Parent terms: is a HER2 negative breast cancer; is a hormone receptor-negative breast cancer
Evidence codes: IEA electronic annotation; ISS sequence or structural similarity

Associated genes (2):
- CYC8 (transcription regulator CYC8): implicated via orthology, IEA based on KDM6A (Hsa)
- ATG1 (serine/threonine protein kinase ATG1): implicated, ISS based on ULK1 (Hsa) PMID:28165887
